ZNF665 (zinc finger protein 665)
Homo sapiens, ChEA3 tissue library, skin

Content: genes co-expressed with the factor in samples of this tissue

Co-expressed genes (300):
ZNF556, SAG, CA5A, C5AR2, NPFFR1, PRR19, FCAR, KIR3DX1, ZBTB8B, TCF23, HAMP, RP11-307A17.2, RP5-1000K24.2, FAM221A, ACBD7, TSLIG3C, FRRS1L, ZNF382, MORN3, AC073065.3, ZNF383, CTRC, CCDC198, NLRP12, GEMIN6,
ZNF713, NCMAP, ZNF793, CHRNA7, CATSPERG, ABHD1, MRPS17P1, PPP5D1P, ZNF774, MEFV, CRX, CTD-2521M24.4, CEACAM22P, PSPN, ZNF829, AP4S1, LRRC57, WDR31, MOBP, BEND2, EYS, OR51E2, FFAR4, SLC36A2, MYT1L,
CYP1A2, SCIMP, KLB, CHST6, CTC-281F24.3, TMEM213, CFAP92, DACT3, RP11-586D19.1, PTCHD1, MPLKIP, SLC28A2, BCL2L15, NUGGC, HCAR1, PTGES3L, UNC13C, PLEKHD1, MCF2L2, RIMS2, RP11-44F14.1, SLC26A8, C4orf36, SMIM31, SPIB,
KCNG4, SSTR2, RP11-286N22.8, C2orf81, FBXL18, TRIM73, ZNF554, ATP1A4, RP11-153M7.3, FAM227A, MSANTD1, OLA1P2, RASGRP3, ZBTB8A, ASB18, CDC20B, AC016712.1, PKD1L2, DGKB, CIBAR1P2, TERB1, GFI1B, A1BG, TPTE2P2, PDE4C,
ZNF785, SLC35E3, LRRD1, NIBAN3, MTFMT, LDHAL6CP, USHBP1, CTCFL, YWHAQP5, KIF6, TRIM58, PDZD7, ZNF674, C2orf92, SPATA6L, CLNK, AC110926.4, AGXT, ART4, LRRC74B, SLC11A1, FAM9C, ZNF169, RP11-169L17.3, TMEM266,
CRYBB2P1, AC156455.2, RGR, RP11-58E21.1, GLIPR1L2, GALR1, SVOP, ADH4, SULT2A1, TMEM236, FAM74A4, TOGARAM2, LINC02898, FAM9B, ADGRD2, TMC2, OLA1P3, TTC16, TLCD2, ZKSCAN3, RPS6KA5, SLC52A1, KCNA7, HTRA4, RBM22P2,
ZNF844, F2RL3, RP11-15G8.1, CMB9-22P13.1, ADAM29, FCRL2, NKAP, METTL2B, RP11-1016B18.1, ZFP14, RP11-77H9.1, PDCD6IPP2, ZNF599, AP006285.1, AP006285.2, PTGR2, SCN3B, STRC, IZUMO2, ZNF766, MGAT4C, ZBTB25, NMNAT1, RHBG, SYT5,
TMEM78, STMND1, SPMIP5, FUT2BP, ST18, ZIM3, CFAP97D1, TMPRSS12, SLC60A2, DHODH, DRAXIN, WNT9B, ZNF660, CYP3A43, IL12RB1, SCAI, BCL2L14, RP1-274L7.4, RP11-566K19.12, ZDHHC24, ZNF726, ZNF716, COL28A1, LGSN, FAM186A,
PDE6A, ANKRD62, LINC03042, ZNF891, EFCAB11, SEPTIN14, ADGRG2, MRO, TECRL, CREG2, KCNK3, CTD-2026D20.3, BNIP3P28, P2RX5-TAX1BP3, STARD8, HDIP1, NEK5, CDKL5, RP11-809N15.3, XKR9, CHRNB4, ACSM2B, HAP1, RP11-804M7.1, IYD,
GABPB2, KCNV1, ZNF345, VSIG1, CATIP, HYPK, SLC19A4P, PIWIL1, RP11-124D2.7, PSMG4, CFAP74, RP4-701O16.5, LRTOMT, GSG1, PRR27, GRM6, ZNF583, RPLP0P2, RPS6P20, ZNF835, DFFB, ABHD18, EFCAB3, ABCC13, ZNF620,
HOGA1, KCTD19, ABCC6, SLC19A3, PCDHA4, CD300LG, CATSPERB, DNAJC5B, LAIR1, GPR82, ZNF843, ZIK1P1, CABP4, SPIRE2, NR5A2, CDH7, CCDC62, MYH7B, CACNG8, CTB-134H23.3, CYP17A1, GTF2IRD2, ZNF765, MYCBPAP, ZNF154,
TLR10, OPRM1, NXNL2, KLHL33, SV2C, SPACA6, NDST3, RP11-52B19.10, PCDHGA8, HMGB1P8, SLC13A5, ONECUT3, RP11-617J18.1, PRLHR, SLFN12L, TMEM130, AKAP5, DIRAS2, SLC5A5, ZNF101, GP2, WBP2NL, PLA2G2C, ASB4, CEP76
